microRNA set: GO0060547 negative regulation of necrotic cell death
Species: Homo sapiens
Database: miEAA, miRWalk GO mature

microRNAs (11):
hsa-miR-513a-3p hsa-let-7b-5p hsa-miR-92a-3p hsa-miR-9-5p hsa-miR-106b-5p hsa-miR-331-3p hsa-miR-125a-5p hsa-miR-24-3p hsa-miR-133a-3p hsa-miR-92b-3p hsa-miR-26b-5p
